Organism: Rattus norvegicus
Source: Rat Genome Database disease ontology annotations
Evidence codes: ISO sequence orthology

Genes annotated directly (1):
- Prop1 (PROP paired-like homeobox 1): ISO from CTD; ISO from OMIM; ISO from ClinVar PMID:10323394

Disease: combined pituitary hormone deficiency 2
A combined pituitary hormone deficiency that has material basis in homozygous or compound heterozygous mutation in the PROP1 gene on chromosome 5q35.
Identifier: DOID:0061020
Synonyms: ateliotic dwarfism with hypogonadism; combined pituitary hormone deficiency type 2; CPHD2; Hanhart dwarfism; pituitary dwarfism III
Parent terms: is a autosomal recessive disease; is a combined pituitary hormone deficiency
